Disease: cone-rod dystrophy 24
Species: Xenopus tropicalis
Database: Alliance of Genome Resources disease annotations
Description: A cone-rod dystrophy that is characterized by night blindness, defective color vision, and reduced visual acuity and that has material basis in heterozygous mutation in the UNC119 gene on chromosome 17q11.
Identifier: DOID:0081449
Synonyms: CORD24
Parent terms: is a cone-rod dystrophy; is a autosomal dominant disease
Evidence codes: IEA electronic annotation

Associated genes (1):
- unc119 (unc-119 lipid binding chaperone): implicated via orthology, IEA based on UNC119 (Hsa)
